# Ocular toxoplasmosis

Organism: Homo sapiens
Source: Enrichr library Rare Diseases GeneRIF Gene Lists
Set type: genes associated with a disease
Resource: https://www.ncbi.nlm.nih.gov/gene/about-generif

Genes (21):
IL10, NOX4, IL1A, HLA-B, IL1B, ABCA4, AKT1, NOD2, P2RX7, ERAP1, CCR5, CXCL8, CD40, MICA, ICAM1, BEST1, COL2A1, PTK2, IFNG, IL6, TNF
